Set: mesenchymal cell development (GO:0014031)
Species: Danio rerio
Database: FishEnrichr library GO Biological Process 2018
Set type: genes annotated to a Gene Ontology biological process

Genes (42):
- zic2b (zic family member 2 (odd-paired homolog, Drosophila) b)
- mych (myelocytomatosis oncogene homolog)
- fgf3 (fibroblast growth factor 3)
- gria2a (glutamate ionotropic receptor AMPA type subunit 2a)
- sf3b1 (splicing factor 3b, subunit 1)
- dhrs9 (dehydrogenase/reductase 9)
- kbtbd8 (kelch repeat and BTB domain containing 8)
- wtip (WT1 interacting protein)
- med12 (mediator complex subunit 12)
- leo1 (LEO1 component of Paf1/RNA polymerase II complex)
- eif3ba (eukaryotic translation initiation factor 3, subunit Ba)
- prdm1a (PR domain containing 1a, with ZNF domain)
- polr1a (RNA polymerase I subunit A)
- sox8a (SRY-box transcription factor 8a)
- cax1 (cation/H+ exchanger protein 1)
- myf5 (myogenic factor 5)
- dla (deltaA)
- pef1 (penta-EF-hand domain containing 1)
- sox8b (SRY-box transcription factor 8b)
- ctr9 (CTR9 component of Paf1/RNA polymerase II complex)
- adarb1a (adenosine deaminase RNA specific B1a)
- erbb3b (erb-b2 receptor tyrosine kinase 3b)
- foxd3 (forkhead box D3)
- hmgcrb (3-hydroxy-3-methylglutaryl-CoA reductase b)
- foxi1 (forkhead box i1)
- smarca4a (SWI/SNF related BAF chromatin remodeling complex subunit ATPase 4a)
- zic2a (zic family member 2 (odd-paired homolog, Drosophila), a)
- dlx2a (distal-less homeobox 2a)
- klhl12 (kelch like family member 12)
- tfap2c (transcription factor AP-2 gamma (activating enhancer binding protein 2 gamma))
- rgs2 (regulator of G protein signaling 2)
- tbx1 (T-box transcription factor 1)
- arl6ip1 (ARL6 interacting reticulophagy regulator 1)
- pparda (peroxisome proliferator-activated receptor delta a)
- bmp5 (bone morphogenetic protein 5)
- tfap2a (transcription factor AP-2 alpha)
- vgll2a (vestigial-like family member 2a)
- olfm2a (olfactomedin 2a)
- sox10 (SRY-box transcription factor 10)
- rtf1 (RTF1 homolog, Paf1/RNA polymerase II complex component)
- tapt1b (transmembrane anterior posterior transformation 1b)
- sema3d (sema domain, immunoglobulin domain (Ig), short basic domain, secreted, (semaphorin) 3D)
